GO term: high-affinity D-glucose:proton symporter activity
Species: Schizosaccharomyces pombe
Database: Gene Ontology annotations
Description: Enables the transfer of a solute or solutes from one side of a membrane to the other according to the reaction: glucose + H+ = glucose + H+. This activity is constitutive and therefore always present, regardless of demand. Symporter activity enables the active transport of a solute across a membrane by a mechanism whereby two or more species are transported together in the same direction in a tightly coupled process not directly linked to a form of energy other than chemiosmotic energy. In high-affinity transport the transporter is able to bind the solute even if it is only present at very low concentrations.
Identifier: GO:0005358
Synonyms: high-affinity glucose:proton symporter activity; high-affinity hydrogen:glucose symporter activity
Parent terms: is a D-glucose:proton symporter activity
Aspect: molecular function
Evidence codes: IMP mutant phenotype

Genes annotated directly (1):
- ght1 (plasma membrane high-affinity glucose:proton symporter Ght1): enables, IMP (part of D-glucose import across plasma membrane) PMID:9090050
